Organism: Bos taurus
Source: Gene Ontology annotations
Aspect: biological process
Evidence codes: IEA electronic annotation

Genes annotated directly (2):
- IGF1 (insulin like growth factor 1): involved in, IEA
- WNT1 (Wnt family member 1): involved in, IEA

GO term: positive regulation of insulin-like growth factor receptor signaling pathway
Any process that increases the frequency, rate or extent of insulin-like growth factor receptor signaling.
Identifier: GO:0043568
Synonyms: positive regulation of IGF receptor signaling pathway; positive regulation of IGF receptor signalling pathway; positive regulation of insulin-like growth factor receptor signalling pathway; up regulation of insulin-like growth factor receptor signaling pathway; up-regulation of insulin-like growth factor receptor signaling pathway; upregulation of insulin-like growth factor receptor signaling pathway
Parent terms: is a positive regulation of signal transduction; is a regulation of insulin-like growth factor receptor signaling pathway
Regulates: positively regulates insulin-like growth factor receptor signaling pathway
